Organism: Homo sapiens
Source: Harmonizome dataset Reactome Pathways 2024
Set type: pathway
Association: protein-pathway associations from curated pathways
Measurement: association by literature curation

Genes (40):
ARHGAP30 ARHGAP31 ARHGEF6 ARHGEF7 CDC42 CLTC DEPDC1B DLG5 DST EPHA2 GIT1 GIT2 GRB2 HGS IQGAP1 ITSN2 MYO6 NCK1 NCK2 PAK1 PAK2 PAK3 PAK4 PARD6A PEAK1
PIK3R1 PIK3R2 PTK2B RHOU SPTAN1 SPTBN1 SRC SRGAP2 STAM STAM2 TXNL1 USP9X VANGL1 WDR6 WWP2

Set: RHOU GTPase cycle
Link: https://reactome.org/PathwayBrowser/#/R-HSA-9013420
